microRNA set: maintenance of Golgi location
Species: Homo sapiens
Database: miEAA, miRPathDB GO Biological process mature

microRNAs (1):
hsa-miR-183-5p
